GO term: nucleoside metabolic process
Species: Danio rerio
Database: Gene Ontology annotations
Description: The chemical reactions and pathways involving a nucleoside, a nucleobase linked to either beta-D-ribofuranose (a ribonucleoside) or 2-deoxy-beta-D-ribofuranose, (a deoxyribonucleoside), e.g. adenosine, guanosine, inosine, cytidine, uridine and deoxyadenosine, deoxyguanosine, deoxycytidine and thymidine (= deoxythymidine).
Identifier: GO:0009116
Synonyms: nucleoside metabolism
Parent terms: is a nucleobase-containing small molecule metabolic process; is a carbohydrate derivative metabolic process
Child terms with annotated genes: pyrimidine nucleoside metabolic process (3); ribonucleoside metabolic process (18); 2'-deoxyribonucleoside metabolic process (2); nucleoside biosynthetic process (6); nucleoside catabolic process (7); purine nucleoside metabolic process (18)
Aspect: biological process
Evidence codes: IEA electronic annotation

Genes annotated directly: involved in, IEA (4):
- dnph1 (2'-deoxynucleoside 5'-phosphate N-hydrolase 1)
- mtap (methylthioadenosine phosphorylase)
- pnp6 (purine nucleoside phosphorylase 6)
- upp1 (uridine phosphorylase 1)

Further genes annotated to more specific terms (18):
- ada (adenosine deaminase)
- ada2a (adenosine deaminase 2a)
- ada2b (adenosine deaminase 2b)
- adi1 (acireductone dioxygenase 1)
- ahcy (adenosylhomocysteinase)
- apip (APAF1 interacting protein)
- cdaa (cytidine deaminase a)
- enoph1 (enolase-phosphatase 1)
- macrod1 (mono-ADP ribosylhydrolase 1)
- macrod2 (mono-ADP ribosylhydrolase 2)
- mapda (N6-Methyl-AMP deaminase)
- mri1 (methylthioribose-1-phosphate isomerase 1)
- nt5c1aa (5'-nucleotidase, cytosolic IAa)
- nt5c1ab (5'-nucleotidase, cytosolic IAb)
- nt5c1bb (5'-nucleotidase, cytosolic IB b)
- prtfdc1a (phosphoribosyl transferase domain containing 1a)
- tymp (thymidine phosphorylase)
- wu:fc97h11 (wu:fc97h11)
